# male infertility

Organism: Rattus norvegicus
Source: Rat Genome Database, Mammalian Phenotype annotations

physiological inability of a male organism to produce live offspring

Genes whose perturbation gives this phenotype (1):
- Sbf1 (SET binding factor 1): PMID:27335132

Identifier: MP:0001925
Synonyms: male infertile; male sterile; male sterility
Parent terms: is a infertility; is a abnormal male reproductive system physiology
